Organism: Homo sapiens
Source: Gene Ontology annotations
Aspect: molecular function
Evidence codes: IDA direct assay; IEA electronic annotation; IMP mutant phenotype; IPI physical interaction

Genes annotated directly (4):
- TGFB1: enables, IPI with UniProtKB:Q90998 PMID:10092230; IMP PMID:8167376; IEA
- TGFB2: enables, IPI with TGFBR3 PMID:11157754; IPI with UniProtKB:P26342 PMID:7852346; IMP PMID:8167376; IEA
- TGFB3: enables, IMP PMID:8167376; IEA
- TGFBR2: enables, IDA PMID:11157754

GO term: type III transforming growth factor beta receptor binding
Binding to a type III transforming growth factor beta receptor.
Identifier: GO:0034714
Synonyms: TGF-beta type III binding; transforming growth factor beta receptor type III binding; type IIII TGF-beta binding
Parent terms: is a transforming growth factor beta receptor binding
